abnormal heart morphology (part 2 of 2)
Mus musculus, Mouse Genome Informatics, Mammalian Phenotype annotations of single-gene genotypes

any structural anomaly of the hollow, muscular organ that maintains the circulation of the blood

Identifier: MP:0000266
Synonyms: abnormal cardiac morphology
Parent terms: is a abnormal cardiovascular system morphology
Child terms with annotated genes: abnormal heart development (381); abnormal heart shape (40); abnormal heart valve morphology (190); abnormal pericardium morphology (228); dystrophic cardiac calcinosis (15); abnormal heart atrium morphology (247); cardiac fibrosis (153); abnormal impulse conducting system morphology (10); dilated heart (217); abnormal heart ventricle morphology (885); abnormal heart size (1200); abnormal heart position or orientation (103); abnormal heart septum morphology (472); abnormal heart iron level (7); heart vascular congestion (4); abnormal heart and great vessel attachment (291); abnormal heart atrium and ventricle connection (88); abnormal heart layer morphology (445); abnormal coronary vessel morphology (69); absent heart (12); abnormal pericardial cavity morphology (131); abnormal heart apex morphology (7)
Further genes annotated only to more specific terms: 1581

Genes whose perturbation gives this phenotype, continued:
- Wnt3a: Wnt3a<em1(IMPC)Ccpcz>/Wnt3a<+>
- Sox4: Sox4<em1(IMPC)Mbp>/Sox4<em1(IMPC)Mbp>
- Pcgf1: Pcgf1<tm1.1(KOMP)Vlcg>/Pcgf1<tm1.1(KOMP)Vlcg>
- Anxa1: Anxa1<em1(IMPC)Ccpcz>/Anxa1<em1(IMPC)Ccpcz>
- Or9g4: Or9g4<em1(IMPC)Mbp>/Or9g4<em1(IMPC)Mbp>
- Sox14: Sox14<em1(IMPC)Ccpcz>/Sox14<+>
- Ccr3: Ccr3<em1(IMPC)Ccpcz>/Ccr3<em1(IMPC)Ccpcz>
- Dennd10: Dennd10<em1(IMPC)Ccpcz>/Dennd10<em1(IMPC)Ccpcz>
- Dbn1: Dbn1<tm1b(KOMP)Wtsi>/Dbn1<+>
- Agpat5: Agpat5<em1(IMPC)Ccpcz>/Agpat5<em1(IMPC)Ccpcz>
- Haao: Haao<em1Dunw>/Haao<em1Dunw> PMID:28792876
- Psph: Psph<tm1.1(KOMP)Vlcg>/Psph<tm1.1(KOMP)Vlcg>
- Pds5b (PDS5 cohesin associated factor B): Pds5b<tm1Jmi>/Pds5b<tm1Jmi> PMID:17652350
- Cog5: Cog5<em1(IMPC)Ccpcz>/Cog5<+>
- Mylk3: Mylk3<tm1.1Hkas>/Mylk3<tm1.1Hkas> PMID:23095280
- Psen2: Psen2<em1(IMPC)Ccpcz>/Psen2<em1(IMPC)Ccpcz>
- Tcirg1: Tcirg1<em1(IMPC)Ccpcz>/Tcirg1<+>
- Ppp1r13l: Ppp1r13l<woe2>/Ppp1r13l<woe2> PMID:22928477; Ppp1r13l<tm1.1Xlu>/Ppp1r13l<tm1.1Xlu> PMID:25691752
- Dach2: Dach2<em1(IMPC)Ccpcz>/Dach2<em1(IMPC)Ccpcz>
- Rhbdf1: Rhbdf1<tm1.1Mfm>/Rhbdf1<tm1.1Mfm> PMID:23969955
- Nphp3: Nphp3<tm1Cbe>/Nphp3<tm1Cbe> PMID:18371931
- Dkk4: Dkk4<tm1.1(KOMP)Vlcg>/Dkk4<tm1.1(KOMP)Vlcg>
- Foxp4: Foxp4<tm1Eem>/Foxp4<tm1Eem> PMID:15361625
- Cert1: Cert1<Gt(RRF047)Byg>/Cert1<Gt(RRF047)Byg> PMID:19139267
- Pds5a: Pds5a<Gt(RRM243)Byg>/Pds5a<+> PMID:19412548
- Shroom3: Shroom3<Gt(ROSA53)Sor>/Shroom3<Gt(ROSA53)Sor> PMID:32511952
- Irag1: Irag1<em1(IMPC)Ccpcz>/Irag1<em1(IMPC)Ccpcz>
- Ints10: Ints10<tm1b(KOMP)Wtsi>/Ints10<tm1b(KOMP)Wtsi>
- Emsy: Emsy<em1(IMPC)Ccpcz>/Emsy<+>
- Ascl5: Ascl5<em1(IMPC)Ccpcz>/Ascl5<em1(IMPC)Ccpcz>
- Mybpc3: Mybpc3<tm1Rmos>/Mybpc3<tm1Rmos> PMID:11909824
- Tmem225: Tmem225<em1(IMPC)Mbp>/Tmem225<em1(IMPC)Mbp>
- Ift43: Ift43<tm1b(EUCOMM)Hmgu>/Ift43<tm1b(EUCOMM)Hmgu>
- Numb: Numb<tm1.1Zili>/Numb<tm1.1Zili> PMID:11412999
- Lhfpl6: Lhfpl6<em1(IMPC)Mbp>/Lhfpl6<em1(IMPC)Mbp>
- Ndufb5: Ndufb5<em1(IMPC)Bay>/Ndufb5<em1(IMPC)Bay>
- Asxl2: Asxl2<Gt(AQ0356)Wtsi>/Asxl2<Gt(AQ0356)Wtsi> PMID:19270745
- Med1: Med1<tm1Mpk>/Med1<tm1Mpk> PMID:14500757; Med1<tm1.1Mpk>/Med1<tm1.1Mpk> PMID:14500757
- Bmp4: Bmp4<tm1b(EUCOMM)Hmgu>/Bmp4<tm1b(EUCOMM)Hmgu>
- Mthfd1: Mthfd1<tm1.1Rzn>/Mthfd1<tm1.1Rzn> PMID:23704330
- Crebbp: Crebbp<Gt(U-San)112Imeg>/Crebbp<+> PMID:9949198
- Pank2: Pank2<em1(IMPC)Ccpcz>/Pank2<em1(IMPC)Ccpcz>
- Atrx: Atrx<Gt(P034D09)Wrst>/Y
- Plagl1: Plagl1<Gt(OST181461)Lex>/Plagl1<+> PMID:20167925; Plagl1<Gt(OST181461)Lex>/Plagl1<Gt(OST181461)Lex> PMID:20167925
- Erbb3: Erbb3<tm1Gne>/Erbb3<tm1Gne> PMID:9362461
- Lipt2: Lipt2<em1(IMPC)Bay>/Lipt2<em1(IMPC)Bay>
- Kat6a (K(lysine) acetyltransferase 6A): Kat6a<tm1Avo>/Kat6a<tm1Avo> PMID:22921202; Kat6a<tm2.2Avo>/Kat6a<+> PMID:22921202
- Ncf1: Ncf1<tm1Shl>/Ncf1<tm1Shl> PMID:17332431; Ncf1<em1(IMPC)Mbp>/Ncf1<em1(IMPC)Mbp>
- Nos2: Nos2<tm1Lau>/Nos2<tm1Lau> PMID:11435211
- Gulo: Gulo<em1(IMPC)Ccpcz>/Gulo<em1(IMPC)Ccpcz>
- Trex1: Trex1<tm1.1Fwpe>/Trex1<tm1.1Fwpe> PMID:25848017; Trex1<em1(IMPC)Ccpcz>/Trex1<+>; Trex1<em1(IMPC)Ccpcz>/Trex1<em1(IMPC)Ccpcz>
- Pebp1: Pebp1<em1(IMPC)Tcp>/Pebp1<em1(IMPC)Tcp>
- Serpinb9: Serpinb9<em1(IMPC)Ccpcz>/Serpinb9<em1(IMPC)Ccpcz>
- Lrrc30: Lrrc30<em1(IMPC)Rbrc>/Lrrc30<em1(IMPC)Rbrc>
- Anks6: Anks6<tm1d(KOMP)Wtsi>/Anks6<tm1d(KOMP)Wtsi> PMID:32886109
- Nr1d2: Nr1d2<tm1Dgen>/Nr1d2<tm1Dgen> PMID:27058611
- Fsd2: Fsd2<em1(IMPC)Mbp>/Fsd2<em1(IMPC)Mbp>
- Naa38: Naa38<em1(IMPC)Ccpcz>/Naa38<+>
- Flt3 (FMS-like tyrosine kinase 3): Flt3<em1(IMPC)Ccpcz>/Flt3<em1(IMPC)Ccpcz>
- Nr6a1: Nr6a1<tm1b(EUCOMM)Wtsi>/Nr6a1<tm1b(EUCOMM)Wtsi>
- Slc39a8: Slc39a8<tm1.2Mrl>/Slc39a8<tm1.2Mrl> PMID:29337306
- Cinp: Cinp<tm1.1(KOMP)Vlcg>/Cinp<+>
- Klhl6: Klhl6<em1(IMPC)Ccpcz>/Klhl6<em1(IMPC)Ccpcz>
- Thoc1: Thoc1<em1(IMPC)Ccpcz>/Thoc1<+>
- Ift54: Traf3ip1<em1(IMPC)Bay>/Traf3ip1<em1(IMPC)Bay>
- Ciapin1: Ciapin1<tm1Yzka>/Ciapin1<tm1Yzka> PMID:14970183
- Crlf2: Crlf2<em1(IMPC)Mbp>/Crlf2<em1(IMPC)Mbp>
- Vav2: Vav2<tm1Tnr>/Vav2<tm1Tnr> PMID:17202406
- Uqcc3: Uqcc3<em1(IMPC)Bay>/Uqcc3<em1(IMPC)Bay>
- Marchf8: Marchf8<em2(IMPC)Ccpcz>/Marchf8<em2(IMPC)Ccpcz>
- Pcnt (pericentrin (kendrin)): Pcnt<Gt(RRU388)Byg>/Pcnt<Gt(RRU388)Byg> PMID:25220058
- e9.5a19c: e9.5a19c/e9.5a19c PMID:15755804
- Acadvl: Acadvl<tm1Uab>/Acadvl<tm1Uab> PMID:11590124
- Cnot7: Cnot7<em1(IMPC)Rbrc>/Cnot7<em1(IMPC)Rbrc>
- Rtl5: Rtl5<em1(IMPC)Mbp>/Y
- Agtr1a: Agtr1a<em1(IMPC)Rbrc>/Agtr1a<em1(IMPC)Rbrc>
- Prss54: Prss54<em1(IMPC)Ccpcz>/Prss54<em1(IMPC)Ccpcz>
- Zrsr2: Zrsr2<em1(IMPC)Mbp>/Y
- Frs2: Frs2<tm1Schl>/Frs2<tm1Schl> PMID:15569927
- Sgcd: Sgcd<tm1Kcam>/Sgcd<tm1Kcam> PMID:10481911
- AU021092: AU021092<tm1b(KOMP)Wtsi>/AU021092<tm1b(KOMP)Wtsi>; AU021092<tm1b(KOMP)Wtsi>/AU021092<+>
- Uggt1: Uggt1<em1(IMPC)Mbp>/Uggt1<em1(IMPC)Mbp>
- Ppp3r1: Ppp3r1<tm2.1Grc>/Ppp3r1<tm2.1Grc> PMID:15030770
- Des: Des<tm1Ltho>/Des<tm1Ltho> PMID:9281443; Des<tm1Cap>/Des<tm1Cap> PMID:14715896
- Lhx5: Lhx5<em1(IMPC)Ccpcz>/Lhx5<+>
- Rhag: Rhag<em1(IMPC)Ccpcz>/Rhag<em1(IMPC)Ccpcz>
- Tnfrsf1a: Tnfrsf1a<em1(IMPC)Ccpcz>/Tnfrsf1a<em1(IMPC)Ccpcz>
- Lmna: Lmna<tm2Stw>/Lmna<tm2Stw> PMID:12748643; Lmna<tm2.1Gbon>/Lmna<+> PMID:23575224
- Pierce1: Pierce1<Gt(OST3440)Lex>/Pierce1<Gt(OST3440)Lex> PMID:27305836
- Gja5: Gja5<tm1Paul>/Gja5<tm1Paul> PMID:12842919; Gja5<tm1Paul>/Gja5<+> PMID:12842919
- Bysl: Bysl<em1(IMPC)Ccpcz>/Bysl<+>
- Txnrd2: Txnrd2<tm1.1Marc>/Txnrd2<tm1.1Marc> PMID:15485910
- Isyna1: Isyna1<em1(IMPC)Bay>/Isyna1<em1(IMPC)Bay>
- Slc30a9: Slc30a9<em1(IMPC)Bay>/Slc30a9<em1(IMPC)Bay>
- Prdm8: Prdm8<em1(IMPC)Wtsi>/Prdm8<em1(IMPC)Wtsi>
- Rhpn1: Rhpn1<tm1b(KOMP)Wtsi>/Rhpn1<tm1b(KOMP)Wtsi>
- Dock1: Dock1<tm1.1Ysfk>/Dock1<tm1.1Ysfk> PMID:20829512
- Actn2: Actn2<em1Kage>/Actn2<em1Kage> PMID:36899856
- Nhlrc3: Nhlrc3<em1(IMPC)Mbp>/Nhlrc3<em1(IMPC)Mbp>
- Sufu: Sufu<Gt(XB699)Byg>/Sufu<Gt(XB699)Byg> PMID:17452975
- Gpld1: Gpld1<tm1.1(KOMP)Vlcg>/Gpld1<tm1.1(KOMP)Vlcg>
- Rnf208 (ring finger protein 208): Rnf208<em1(IMPC)Ccpcz>/Rnf208<em1(IMPC)Ccpcz>
- Ntf3: Ntf3<tm1Par>/Ntf3<tm1Par> PMID:7991545; Ntf3<tm1Par>/Ntf3<+> PMID:8841198
- Mapkapk3: Mapkapk3<em1(IMPC)Ccpcz>/Mapkapk3<em1(IMPC)Ccpcz>
- Fbn2: Fbn2<em1(IMPC)Rbrc>/Fbn2<em1(IMPC)Rbrc>
- Lefty1: Lefty1<tm1Hmd>/Lefty1<tm1Hmd> PMID:9708731
- Slc37a1 (solute carrier family 37 (glycerol-3-phosphate transporter), member 1): Slc37a1<tm1b(EUCOMM)Hmgu>/Slc37a1<tm1b(EUCOMM)Hmgu>
- Rnf223: Rnf223<em1(IMPC)Ccpcz>/Rnf223<em1(IMPC)Ccpcz>
- Ttn: Ttn<em1Kage>/Ttn<em1Kage> PMID:33637999
- Bbs12 (Bardet-Biedl syndrome 12): Bbs12<em1(IMPC)Ccpcz>/Bbs12<+>
- Pabir2: Pabir2<em1(IMPC)Ccpcz>/Pabir2<em1(IMPC)Ccpcz>
- Disp3 (dispatched RND transporter family member 3): Disp3<em1(IMPC)Mbp>/Disp3<em1(IMPC)Mbp>
- Rela: Rela<tm2.1Gho>/Rela<tm2.1Gho> PMID:20713516
- Qki: Qki<tm1Imeg>/Qki<tm1Imeg> PMID:14706070
- tga: tga/tga PMID:15548583
- Marchf3: Marchf3<tm1b(EUCOMM)Hmgu>/Marchf3<tm1b(EUCOMM)Hmgu>
- Kcnn4: Kcnn4<tm1Rklr>/Kcnn4<tm1Rklr> PMID:16873714; Kcnn4<em1(IMPC)Ccpcz>/Kcnn4<em1(IMPC)Ccpcz>
- Itpa: Itpa<tm1Skmi>/Itpa<tm1Skmi> PMID:19498443
- Larp1: Larp1<em1(IMPC)Mbp>/Larp1<+>
- Ywhae: Ywhae<tm1Awb>/Ywhae<tm1Awb> PMID:23071090
- Dsp: Dsp<em1(IMPC)Mbp>/Dsp<em1(IMPC)Mbp>
- Fndc3b: Fndc3b<tm1.1(KOMP)Vlcg>/Fndc3b<+>
- Invs: Invs<inv>/Invs<inv> PMID:9664638
- Igh: Igh<tm1(PAX5)Mbu>/Igh<tm1(PAX5)Mbu> PMID:16968900; Igh<tm1(PAX5)Mbu>/Igh<+> PMID:16968900
- Lpo: Lpo<em1Zlu>/Lpo<em1Zlu> PMID:34127712
- Fn1: Fn1<tm2Hyn>/Fn1<tm2Hyn> PMID:8906418; Fn1<tm3Hyn>/Fn1<tm3Hyn> PMID:8906418
- Ubtf (upstream binding transcription factor, RNA polymerase I): Ubtf<em1(IMPC)Mbp>/Ubtf<+>
- Entr1: Entr1<em1(IMPC)Mbp>/Entr1<em1(IMPC)Mbp>
- Sstr2: Sstr2<em1(IMPC)Mbp>/Sstr2<em1(IMPC)Mbp>
- Cd36: Cd36<em1(IMPC)Mbp>/Cd36<em1(IMPC)Mbp>
- Prss21 (serine protease 21): Prss21<em1(IMPC)Ccpcz>/Prss21<+>
- Hoxb4: Hoxb4<tm1Nrm>/Hoxb4<tm1Nrm> PMID:11518511
- Rlim: Rlim<em1(IMPC)Rbrc>/Rlim<+>
- Fhip2b: Fhip2b<em1(IMPC)Ccpcz>/Fhip2b<em1(IMPC)Ccpcz>
- Slc38a7: Slc38a7<em1(IMPC)Ccpcz>/Slc38a7<em1(IMPC)Ccpcz>
- Canx: Canx<em1(IMPC)Ccpcz>/Canx<+>
- Cox15: Cox15<tm1.1(KOMP)Vlcg>/Cox15<+>
- Cabin1: Cabin1<em1(IMPC)Ccpcz>/Cabin1<+>
- Tbx5: Tbx5<tm1.1Jse>/Tbx5<tm1.1Jse> PMID:16870172; Tbx5<tm1.1Jse>/Tbx5<+> PMID:16380715
- Cngb3: Cngb3<em1(IMPC)Ccpcz>/Cngb3<em1(IMPC)Ccpcz>
- Baiap2: Baiap2<Gt(XG757)Byg>/Baiap2<Gt(XG757)Byg> PMID:28067313
- Abl1: Abl1<tm1Mlg>/Abl1<tm1Mlg> PMID:20080568
- Rad17: Rad17<tm1Maas>/Rad17<tm1Maas> PMID:15297881
- Aktip: Aktip<tm1a(EUCOMM)Hmgu>/Aktip<tm1a(EUCOMM)Hmgu> PMID:29635765
- Tmprss2: Tmprss2<em1(IMPC)Ccpcz>/Tmprss2<em1(IMPC)Ccpcz>
- Bcas3: Bcas3<tm1.1Msin>/Bcas3<tm1.1Msin> PMID:29618843
- Ednra: Ednra<tm2.1Hku>/Ednra<tm5Hku> PMID:20929948
- Dbh: Dbh<tm1Rpa>/Dbh<tm1Rpa> PMID:7715704
- Diaph2: Diaph2<Gt(E093H03)Wrst>/Y
- Phrf1 (PHD and ring finger domains 1): Phrf1<em1(IMPC)Tcp>/Phrf1<em1(IMPC)Tcp>
- Foxo1: Foxo1<tm1.1Dac>/Foxo1<tm1.1Dac> PMID:22055502
- Tedc1: Tedc1<em1(IMPC)Tcp>/Tedc1<em1(IMPC)Tcp>
- Clec4e: Clec4e<tm1.1Cfg>/Clec4e<tm1.1Cfg> PMID:18490740
- Ift46: Ift46<tm1Cnu>/Ift46<tm1Cnu> PMID:25722189
- Phc1: Phc1<tm1Os>/Phc1<tm1Os> PMID:9367423
- Kynu: Kynu<em1Dunw>/Kynu<em1Dunw> PMID:28792876
- Mecom: Mecom<tm2.2Aspe>/Mecom<tm2.2Aspe> PMID:24586749
- Prss55: Prss55<em1(IMPC)Ccpcz>/Prss55<em1(IMPC)Ccpcz>
- Bmp10: Bmp10<tm1.1(Gdf2)Minh>/Bmp10<tm1.1(Gdf2)Minh> PMID:23812757
- Naa10: Naa10<em1(IMPC)Mbp>/Naa10<em1(IMPC)Mbp>
- Ccdc110: Ccdc110<em1(IMPC)Ccpcz>/Ccdc110<em1(IMPC)Ccpcz>
- Apobec1: Apobec1<em1(IMPC)Ccpcz>/Apobec1<em1(IMPC)Ccpcz>
- Rmrp: Rmrp<em1(IMPC)Ccpcz>/Rmrp<+>
- Tmem100: Tmem100<tm1.1Ysai>/Tmem100<tm1.1Ysai> PMID:22783020
- Zfp236 (zinc finger protein 236): Zfp236<em1(IMPC)Mbp>/Zfp236<+>
- Zfat: Zfat<em1(IMPC)Ccpcz>/Zfat<+>
- Ace2: Ace2<em1(IMPC)Ccpcz>/Y
- Meis1: Meis1<tm1Ngc>/Meis1<tm1Ngc> PMID:14713950
- Rab32: Rab32<tm1b(KOMP)Wtsi>/Rab32<tm1b(KOMP)Wtsi>
- Fhod3: Fhod3<em1(IMPC)Mbp>/Fhod3<em1(IMPC)Mbp>
- Vamp4: Vamp4<em1(IMPC)Ccpcz>/Vamp4<em1(IMPC)Ccpcz>
- Acadl (acyl-Coenzyme A dehydrogenase, long-chain): Acadl<tm1Uab>/Acadl<tm1Uab> PMID:11590124
- Ryr2: Ryr2<tm1.1Msnr>/Ryr2<+> PMID:17431507
- Ubp1: Ubp1<tm1Jmc>/Ubp1<tm1Jmc> PMID:15282311
- Rasd1: Rasd1<tm1.1(KOMP)Vlcg>/Rasd1<tm1.1(KOMP)Vlcg>
- Dpf2: Dpf2<tm1b(EUCOMM)Hmgu>/Dpf2<tm1b(EUCOMM)Hmgu>
- Hdac2: Hdac2<tm1Lex>/Hdac2<tm1Lex> PMID:23696608
- Tomm6: Tomm6<tm1a(KOMP)Wtsi>/Tomm6<+>
- Lcmt1: Lcmt1<em1(IMPC)Rbrc>/Lcmt1<+>
- Nrg1: Nrg1<tm2Zhou>/Nrg1<tm2Zhou> PMID:12145742
- Gabra5: Gabra5<em1(IMPC)Ccpcz>/Gabra5<em1(IMPC)Ccpcz>
- Krt34: Krt34<em1(IMPC)Ccpcz>/Krt34<em1(IMPC)Ccpcz>
- Cd27: Cd27<em1(IMPC)Ccpcz>/Cd27<em1(IMPC)Ccpcz>
- Fam167a: Fam167a<em1(IMPC)Ccpcz>/Fam167a<em1(IMPC)Ccpcz>
- Gak: Gak<em1(IMPC)Ccpcz>/Gak<+>
- Spink13 (serine peptidase inhibitor, Kazal type 13): Spink13<em1(IMPC)Ccpcz>/Spink13<em1(IMPC)Ccpcz>
- Dcaf8: Dcaf8<em1(IMPC)Ccpcz>/Dcaf8<em1(IMPC)Ccpcz>
- Pkp2: Pkp2<tm1Wbm>/Pkp2<tm1Wbm> PMID:15479741
- Ipo9: Ipo9<em1(IMPC)Bay>/Ipo9<em1(IMPC)Bay>
- Cplane1: Cplane1<b2b012Clo>/Cplane1<b2b012Clo> PMID:25877302
- Dtx4: Dtx4<em1(IMPC)Ccpcz>/Dtx4<+>
- Robo1: Robo1<b2b872Clo>/Robo1<b2b872Clo> PMID:28592524
- Nudt19: Nudt19<tm1.1(KOMP)Vlcg>/Nudt19<tm1.1(KOMP)Vlcg>
- Ephb4: Ephb4<tm1And>/Ephb4<tm1And> PMID:10518221
- Tnfaip8l1: Tnfaip8l1<em1(IMPC)Mbp>/Tnfaip8l1<em1(IMPC)Mbp>
- Myh6: Myh6<tm1Jse>/Myh6<+> PMID:8614836
- Fbxw25: Fbxw25<em1(IMPC)Ccpcz>/Fbxw25<em1(IMPC)Ccpcz>
- Fes: Fes<tm2Mcs>/Fes<+> PMID:11977979
- Btbd18: Btbd18<em1(IMPC)Ccpcz>/Btbd18<em1(IMPC)Ccpcz>
- Timp3: Timp3<tm1Rkho>/Timp3<tm1Rkho> PMID:15262835
- Spata31f3: Spata31f3<em1(IMPC)Ccpcz>/Spata31f3<em1(IMPC)Ccpcz>
- Flnc: Flnc<em1(IMPC)Bay>/Flnc<em1(IMPC)Bay>
- Sumo1: Sumo1<tm1.1(KOMP)Vlcg>/Sumo1<+>
- Cxcr4: Cxcr4<tm1Tng>/Cxcr4<tm1Tng> PMID:20829512
- Maf: Maf<em1(IMPC)Mbp>/Maf<+>
- Gbe1 (1,4-alpha-glucan branching enzyme 1): Gbe1<tm1Hoa>/Gbe1<tm1Hoa> PMID:21856731; Gbe1<tm1.1Hoa>/Gbe1<tm1.1Hoa> PMID:21856731
- Vcan: Vcan<em2(IMPC)Mbp>/Vcan<+>; Vcan<em2(IMPC)Mbp>/Vcan<em2(IMPC)Mbp>
- Tlr2: Tlr2<tm1Aki>/Tlr2<tm1Aki> PMID:14656915
- Foxj1: Foxj1<tm1.1(cre/ERT2/GFP)Htg>/Foxj1<tm1.1(cre/ERT2/GFP)Htg> PMID:37158461
- Mycbp2: Mycbp2<em1(IMPC)Mbp>/Mycbp2<+>
- Gin1: Gin1<em1(IMPC)Mbp>/Gin1<em1(IMPC)Mbp>
- hlb550: hlb550/hlb550 PMID:16174781
- Itgav: Itgav<tm1Hyn>/Itgav<tm1Hyn> PMID:9827803
- Ptp4a1: Ptp4a1<em2(IMPC)Tcp>/Ptp4a1<em2(IMPC)Tcp>
- Tgds: Tgds<em1(IMPC)Mbp>/Tgds<em1(IMPC)Mbp>
- Pgbd1: Pgbd1<em1(IMPC)Tcp>/Pgbd1<em1(IMPC)Tcp>
- Wdr49: Wdr49<em1(IMPC)Ccpcz>/Wdr49<em1(IMPC)Ccpcz>
- Nfatc1: Nfatc1<tm1Glm>/Nfatc1<tm1Glm> PMID:9515964
- Nexn: Nexn<tm1.1Zhh>/Nexn<tm1.1Zhh> PMID:26659360
- Krtap7-1: Krtap7-1<em1(IMPC)Ccpcz>/Krtap7-1<em1(IMPC)Ccpcz>
- Atn1 (atrophin 1): Atn1<tm1b(EUCOMM)Wtsi>/Atn1<tm1b(EUCOMM)Wtsi>
- Epas1: Epas1<tm1b(EUCOMM)Hmgu>/Epas1<+>
- Eng (endoglin): Eng<em1(IMPC)Mbp>/Eng<em1(IMPC)Mbp>
- vsd: vsd/vsd<+> PMID:15548583
- Gnptab: Gnptab<em1(IMPC)Mbp>/Gnptab<+>
- Ppp1r35: Ppp1r35<tm1.1(KOMP)Vlcg>/Ppp1r35<tm1.1(KOMP)Vlcg>
- Fam185a: Fam185a<em1(IMPC)Ccpcz>/Fam185a<em1(IMPC)Ccpcz>
- Rcan1: Rcan1<tm1Eno>/Rcan1<tm1Eno> PMID:12515860
- Mllt10: Mllt10<em1(IMPC)Mbp>/Mllt10<+>
- Pnpla2: Pnpla2<tm1Rze>/Pnpla2<tm1Rze> PMID:16675698
- Retreg2: Retreg2<em2(IMPC)Ccpcz>/Retreg2<em2(IMPC)Ccpcz>
- Zc2hc1c: Zc2hc1c<em1(IMPC)Ccpcz>/Zc2hc1c<em1(IMPC)Ccpcz>
- Cacna2d2: Cacna2d2<em1(IMPC)Mbp>/Cacna2d2<em1(IMPC)Mbp>
- Scn5a: Scn5a<tm1.1Iba>/Scn5a<+> PMID:30144447
- Csrp3: Csrp3<tm1.1Rkn>/Csrp3<+> PMID:20044516; Csrp3<tm1.1Rkn>/Csrp3<tm1.1Rkn> PMID:20044516
- Fam227b: Fam227b<em1(IMPC)Ccpcz>/Fam227b<em1(IMPC)Ccpcz>
- Baz1b: Baz1b<tm1Ska>/Baz1b<tm1Ska> PMID:19470456; Baz1b<tm1Ska>/Baz1b<+> PMID:19470456
- Spred1: Spred1<em1(IMPC)Ccpcz>/Spred1<em1(IMPC)Ccpcz>
- Mb: Mb<tm1Jsc>/Mb<tm1Jsc> PMID:10468637
- Krit1: Krit1<tm1.1(KOMP)Vlcg>/Krit1<tm1.1(KOMP)Vlcg>
- Dll1: Dll1<m594592Hubr>/Dll1<m594592Hubr> PMID:21559415
- Adm2: Adm2<tm1.1(KOMP)Vlcg>/Adm2<tm1.1(KOMP)Vlcg>
- Jup (junction plakoglobin): Jup<tm1Ruiz>/Jup<tm1Ruiz> PMID:8858175
- Pcnp: Pcnp<em1(IMPC)Mbp>/Pcnp<em1(IMPC)Mbp>
- Shh (sonic hedgehog signaling molecule): Shh<tm1Chg>/Shh<tm1Chg> PMID:8837770
- Fam120c: Fam120c<em1(IMPC)Ccpcz>/Y
- Ankmy2: Ankmy2<em1(IMPC)Bay>/Ankmy2<em1(IMPC)Bay>
- 3425401B19Rik (RIKEN cDNA 3425401B19 gene): 3425401B19Rik<em1Liyu>/3425401B19Rik<em1Liyu> PMID:38950288
- Eloa: Eloa<em1(IMPC)Mbp>/Eloa<em1(IMPC)Mbp>
- Tekt1: Tekt1<em1(IMPC)Ccpcz>/Tekt1<em1(IMPC)Ccpcz>
- Ift52 (intraflagellar transport 52): Ift52<em1(IMPC)Bay>/Ift52<em1(IMPC)Bay>
- Mfng: Mfng<em1(IMPC)Ccpcz>/Mfng<em1(IMPC)Ccpcz>
- Efnb2: Efnb2<tm1.1Henk>/Efnb2<tm1.1Henk> PMID:15223333
- Ciao2b: Ciao2b<em1(IMPC)Ccpcz>/Ciao2b<+>
- Fuz: Fuz<em1(IMPC)Mbp>/Fuz<em1(IMPC)Mbp>
- Pepd: Pepd<dal>/Pepd<dal> PMID:21472842
- Ccl28 (C-C motif chemokine ligand 28): Ccl28<em1(IMPC)Ccpcz>/Ccl28<em1(IMPC)Ccpcz>
- Cst6: Cst6<em1(IMPC)Ccpcz>/Cst6<+>
- Tmem237: Tmem237<tm1b(EUCOMM)Hmgu>/Tmem237<+>
- Hsd17b7: Hsd17b7<tm1Gibo>/Hsd17b7<tm1Gibo> PMID:18669642
- Fzd7: Fzd7<tm1.1Nat>/Fzd7<tm1.1Nat> PMID:23095888
- Cer1: Cer1<em1(IMPC)Ccpcz>/Cer1<em1(IMPC)Ccpcz>
- Il6: Il6<tm1Kopf>/Il6<tm1Kopf> PMID:19234091
- Dgat2l6 (diacylglycerol O-acyltransferase 2-like 6): Dgat2l6<tm1b(KOMP)Wtsi>/Y
- Sbsn: Sbsn<em1(IMPC)Ccpcz>/Sbsn<em1(IMPC)Ccpcz>
- Setd5: Setd5<tm1.1Mgn>/Setd5<tm1.1Mgn> PMID:27864380
- Lemd2: Lemd2<em1Eno>/Lemd2<em1Eno> PMID:36377660
- Sack1h: Fam83h<em1(IMPC)Ccpcz>/Fam83h<em1(IMPC)Ccpcz>
- Acoxl: Acoxl<em1(IMPC)Mbp>/Acoxl<em1(IMPC)Mbp>
- Mirc33: Mirc33<tm1.1Wtsi>/Mirc33<tm1.1Wtsi> PMID:30346946
- Pgp: Pgp<tm1.2Ango>/Pgp<tm1.2Ango> PMID:27731369
- Spryd4: Spryd4<em1(IMPC)Ccpcz>/Spryd4<em1(IMPC)Ccpcz>
- Cdk13: Cdk13<tm1a(EUCOMM)Hmgu>/Cdk13<tm1a(EUCOMM)Hmgu> PMID:31440507
- Spz1: Spz1<em1(IMPC)Mbp>/Spz1<em1(IMPC)Mbp>
- Kif6: Kif6<em1(IMPC)Ccpcz>/Kif6<em1(IMPC)Ccpcz>
- Kdm5c: Kdm5c<Gt(P026G11)Wrst>/Y
- Crkl: Crkl<tm1Hkp>/Crkl<tm1Hkp> PMID:12082638
- Slc8a1: Slc8a1<tm1Sjc>/Slc8a1<tm1Sjc> PMID:11344090
- Arb2a: Arb2a<Tg(Tyr)TpNpin>/Arb2a<Tg(Tyr)TpNpin> PMID:29311329
- Cripto: Cripto<tm1.1Gmin>/Cripto<tm1.1Gmin> PMID:18268105
- Tmlhe: Tmlhe<em1Plaa>/Tmlhe<em1Plaa> PMID:34728372
